Organism: Homo sapiens
Source: Enrichr library Achilles fitness
Set type: genes whose shRNA knockdown changes the fitness of a cancer cell line more than in other lines
Resource: http://www.broadinstitute.org/achilles

Fitness increased (69):
- PXMP4 (peroxisomal membrane protein 4)
- RGL4 (ral guanine nucleotide dissociation stimulator like 4)
- LOC440300 (chondroitin sulfate proteoglycan 4 pseudogene)
- MYO1A (myosin IA)
- NPTXR (neuronal pentraxin receptor)
- TUBGCP3 (tubulin gamma complex component 3)
- EIF2B1 (eukaryotic translation initiation factor 2B subunit alpha)
- HEXD-IT1 (HEXD intronic transcript 1)
- DCP1A (decapping mRNA 1A)
- AP1S3 (adaptor related protein complex 1 subunit sigma 3)
- BMPR1A (bone morphogenetic protein receptor type 1A)
- PDCD1 (programmed cell death 1)
- TUBA3C (tubulin alpha 3c)
- AP5B1 (adaptor related protein complex 5 subunit beta 1)
- ALDH1B1 (aldehyde dehydrogenase 1 family member B1)
- KRT1 (keratin 1)
- XIAP (X-linked inhibitor of apoptosis)
- SRP19 (signal recognition particle 19)
- INSM1 (INSM transcriptional repressor 1)
- FIP1L1 (factor interacting with PAPOLA and CPSF1)
- PLXNC1 (plexin C1)
- SRCAP (Snf2 related CREBBP activator protein)
- SHLD2P3 (shieldin complex subunit 2 pseudogene 3)
- RAD17 (RAD17 checkpoint clamp loader component)
- UCK1 (uridine-cytidine kinase 1)
- NAPEPLD (N-acyl phosphatidylethanolamine phospholipase D)
- TFAP2E (transcription factor AP-2 epsilon)
- PARP6 (poly(ADP-ribose) polymerase family member 6)
- RBM10 (RNA binding motif protein 10)
- ELAVL1 (ELAV like RNA binding protein 1)
- ANAPC16 (anaphase promoting complex subunit 16)
- CEACAM22P (CEA cell adhesion molecule 22, pseudogene)
- PVR (PVR cell adhesion molecule)
- TRMT9B (tRNA methyltransferase 9B (putative))
- ARGFX (arginine-fifty homeobox)
- SHLD2 (shieldin complex subunit 2)
- HTR2B (5-hydroxytryptamine receptor 2B)
- EIF2D (eukaryotic translation initiation factor 2D)
- SOX5 (SRY-box transcription factor 5)
- SSRP1 (structure specific recognition protein 1)
- FASN (fatty acid synthase)
- PLXNA3 (plexin A3)
- RNPEP (arginyl aminopeptidase)
- PEBP4 (phosphatidylethanolamine binding protein 4)
- ORAI2 (ORAI calcium release-activated calcium modulator 2)
- NAPG (NSF attachment protein gamma)
- CSTB (cystatin B)
- PRDX1 (peroxiredoxin 1)
- SUZ12 (SUZ12 polycomb repressive complex 2 subunit)
- PNPT1 (polyribonucleotide nucleotidyltransferase 1)
- RBP2 (retinol binding protein 2)
- AP3B1 (adaptor related protein complex 3 subunit beta 1)
- PARP14 (poly(ADP-ribose) polymerase family member 14)
- VEZF1 (vascular endothelial zinc finger 1)
- TMEM94 (transmembrane protein 94)
- RPL23AP64 (ribosomal protein L23a pseudogene 64)
- KCNG4 (potassium voltage-gated channel modifier subfamily G member 4)
- PRPF6 (pre-mRNA processing factor 6)
- CRADD (CARD and death domain containing adaptor protein)
- HTR7 (5-hydroxytryptamine receptor 7)
- RICTOR (RPTOR independent companion of MTOR complex 2)
- EXOSC1 (exosome component 1)
- GRHL2 (grainyhead like transcription factor 2)
- HSDL2 (hydroxysteroid dehydrogenase like 2)
- PRCC (proline rich mitotic checkpoint control factor)
- NSL1 (NSL1 component of MIS12 kinetochore complex)
- FDX1 (ferredoxin 1)
- SHLD2P1 (shieldin complex subunit 2 pseudogene 1)
- ABL2 (ABL proto-oncogene 2, non-receptor tyrosine kinase)

Fitness decreased (83):
- AP2M1 (adaptor related protein complex 2 subunit mu 1)
- AP4S1 (adaptor related protein complex 4 subunit sigma 1)
- ARID1A (AT-rich interaction domain 1A)
- ARID1B (AT-rich interaction domain 1B)
- ATP6V1B2 (ATPase H+ transporting V1 subunit B2)
- CACNA2D4 (calcium voltage-gated channel auxiliary subunit alpha2delta 4)
- CD58 (CD58 molecule)
- CLSTN2 (calsyntenin 2)
- CLXN (calaxin)
- COG2 (component of oligomeric golgi complex 2)
- COPA (coat protein complex I subunit alpha)
- COPS5 (COP9 signalosome subunit 5)
- COX10 (cytochrome c oxidase assembly factor heme A:farnesyltransferase COX10)
- CTU1 (cytosolic thiouridylase subunit 1)
- CWC22 (CWC22 spliceosome associated protein)
- CYB561 (cytochrome b561)
- DCLRE1C (DNA cross-link repair 1C)
- DUX1 (double homeobox 1)
- DUX4 (double homeobox 4)
- DUX4L2 (double homeobox 4 like 2 (pseudogene))
- DUX4L3 (double homeobox 4 like 3 (pseudogene))
- DUX4L5 (double homeobox 4 like 5 (pseudogene))
- DUX4L6 (double homeobox 4 like 6 (pseudogene))
- DUX4L8 (double homeobox 4 like 8 (pseudogene))
- DUX4L9 (double homeobox 4 like 9 (pseudogene))
- DUX5 (double homeobox 5)
- EIF4E (eukaryotic translation initiation factor 4E)
- ETNK1 (ethanolamine kinase 1)
- F2RL1 (F2R like trypsin receptor 1)
- FECH (ferrochelatase)
- GPR143 (G protein-coupled receptor 143)
- GPR151 (G protein-coupled receptor 151)
- GPR31 (G protein-coupled receptor 31)
- HNF4G (hepatocyte nuclear factor 4 gamma)
- HOXA6 (homeobox A6)
- ICAM4 (intercellular adhesion molecule 4 (Landsteiner-Wiener blood group))
- IMPACT (impact RWD domain protein)
- ISCU (iron-sulfur cluster assembly enzyme)
- ITGAV (integrin subunit alpha V)
- KCNE1 (potassium voltage-gated channel subfamily E regulatory subunit 1)
- KRTAP23-1 (keratin associated protein 23-1)
- LBR (lamin B receptor)
- LRRC74A (leucine rich repeat containing 74A)
- LYVE1 (lymphatic vessel endothelial hyaluronan receptor 1)
- MAPK1 (mitogen-activated protein kinase 1)
- MKX (mohawk homeobox)
- MTCH2 (mitochondrial carrier 2)
- NAAA (N-acylethanolamine acid amidase)
- NKX2-5 (NK2 homeobox 5)
- NPRL2 (NPR2 like, GATOR1 complex subunit)
- NUP205 (nucleoporin 205)
- OSR1 (odd-skipped related transcription factor 1)
- PAFAH1B1 (platelet activating factor acetylhydrolase 1b regulatory subunit 1)
- PCDH15 (protocadherin related 15)
- PCDHAC1 (protocadherin alpha subfamily C, 1)
- PCDHB4 (protocadherin beta 4)
- PDK2 (pyruvate dehydrogenase kinase 2)
- POLR2J4 (RNA polymerase II subunit J4 (pseudogene))
- PSMA4 (proteasome 20S subunit alpha 4)
- PSMC2 (proteasome 26S subunit, ATPase 2)
- PTPN1 (protein tyrosine phosphatase non-receptor type 1)
- RAB31 (RAB31, member RAS oncogene family)
- RYR2 (ryanodine receptor 2)
- SATL1 (spermidine/spermine N1-acetyl transferase like 1)
- SCGB1A1 (secretoglobin family 1A member 1)
- SEM1 (SEM1 26S proteasome subunit)
- SLC16A7 (solute carrier family 16 member 7)
- SLC25A27 (solute carrier family 25 member 27)
- SLC35E2B (solute carrier family 35 member E2B)
- SLC4A8 (solute carrier family 4 member 8)
- SLC5A9 (solute carrier family 5 member 9)
- SLCO1B1 (solute carrier organic anion transporter family member 1B1)
- SMARCA4 (SWI/SNF related BAF chromatin remodeling complex subunit ATPase 4)
- SPOCK3 (SPARC (osteonectin), cwcv and kazal like domains proteoglycan 3)
- SRSF1 (serine and arginine rich splicing factor 1)
- STX17 (syntaxin 17)
- SUGT1 (SGT1 assembly cochaperone of MIS12 kinetochore complex)
- TAS2R5 (taste 2 receptor member 5)
- TMX3 (thioredoxin related transmembrane protein 3)
- UMODL1 (uromodulin like 1)
- URI1 (URI1 prefoldin like chaperone)
- WDR90 (WD repeat domain 90)
- ZNF222 (zinc finger protein 222)

Gene set: PSN1-pancreas
